Organism: Homo sapiens
Source: DSigDB
Evidence: kinase inhibitor profiling, Roche panel

Targets (8):
- MAPKAPK2 (MAPK activated protein kinase 2): Ki 3.16228 nM
- PRKG1 (protein kinase cGMP-dependent 1): Ki 6.30957 nM
- PDPK1 (3-phosphoinositide dependent protein kinase 1): Ki 1.58489 nM
- PRKCI (protein kinase C iota): Ki 3.16228 nM
- PRKX (protein kinase cAMP-dependent X-linked catalytic subunit): Ki 3.16228 nM
- MARK4 (microtubule affinity regulating kinase 4): Ki 7.94328 nM
- CDC7 (cell division cycle 7): Ki 12.5893 nM
- CDK2 (cyclin dependent kinase 2): Ki 12.5893 nM

Compound: CHEMBL592030
